# NADH pyrophosphatase activity

Organism: Candida albicans SC5314
Source: Gene Ontology annotations
Aspect: molecular function
Evidence codes: IBA biological aspect of ancestor

Catalysis of the reaction: NADH + H2O = AMP + NMNH + 2 H+.

Genes annotated directly (1):
- CAALFM_C602410WA (NAD(+) diphosphatase): enables, IBA

Identifier: GO:0035529
Synonyms: NADH diphosphatase activity; NADH pyrophosphohydrolase activity
Parent terms: is a dinucleotide phosphatase activity
